Gene set: RESPONSE TO FENOFIBRATE (TRIGLYCERIDE LEVELS)
Species: Homo sapiens
Database: Enrichr library GWAS Catalog 2025
Set type: genes mapped to variants associated with a trait
Resource: https://www.ebi.ac.uk/gwas

Genes (20):
CCDC190, FCGBP, DSP, PCSK2, ADAMTS17, OSTN, MECOM, UTRN, RGS4, APH1B, RIOK1, KCTD12, OTOR, PKHD1, DLG2, SLC2A12, ZNF438, SUMF1, CHD9, GRIN3A
